Disease: Noonan syndrome-like disorder with loose anagen hair 2
Species: Homo sapiens
Database: Rat Genome Database disease ontology annotations
Description: A Noonan syndrome-like disorder with loose anagen hair that has material basis in heterozygous mutation in the PPP1CB gene on chromosome 2p23.
Identifier: DOID:0080693
Synonyms: NSLH2; PPP1CB-RELATED CONDITION
Parent terms: is a Noonan syndrome-like disorder with loose anagen hair
Evidence codes: IAGP association of genotype and phenotype

Genes annotated directly (1):
- PPP1CB (protein phosphatase 1 catalytic subunit beta): IAGP from ClinVar; IAGP from OMIM; IAGP from ClinVar PMID:24033266; 3 more
